CH157MN-central nervous system
Homo sapiens, Enrichr library Achilles fitness

Set type: genes whose shRNA knockdown changes the fitness of a cancer cell line more than in other lines
Resource: http://www.broadinstitute.org/achilles

Fitness increased (101):
ADGRE3, AP1S2, APOA5, ARHGAP26, ARID1B, ARNT, ATP2C1, BBS1, BBX, BCL7C, BLOC1S5-TXNDC5, CAD, CAPN12, CASP8, CCL25, CD248, CDA, CDCA8, CEBPD, CRYBB2, CSK, CYB561, DNAJC16, EEF1D, ELOB,
EPB41, EXOSC2, GRM6, GTF3C4, H2BC14, HEY2, HNF1A, HNF4G, HRAS, IMPG2, INSM2, KAT2A, KCNJ2, KDM5D, KMT2C, LCN15, LIPE, MCHR1, MEX3D, MOCS2, MUL1, MYO18A, NAAA, ONECUT1, OPN1MW,
OPN1MW2, OR2H1, OR2J2, PCDH17, PDE4DIP, PDP1, PHAX, PHF6, PITPNM1, PLOD1, PLPP1, PLPPR3, PPP1R15B, PPP3CA, PRDX6, PSTPIP2, RABIF, RASGEF1C, RBM15, RGL4, RGS16, RICTOR, RNF168, RNPEP, ROCK2,
SERPINA6, SKA2, SLC2A5, SLC39A13, SLC6A20, SMARCA4, SPATA8, SRM, ST7, STARD8, SUZ12, TCERG1L, TCF3, TFCP2L1, TMEM14A, TNFRSF17, TRPM3, TXNDC5, UGT1A5, UGT1A7, XYLT2, YME1L1, ZNF141, ZNF557, ZNF721,
ZNF793

Fitness decreased (94):
- ABCB1 (ATP binding cassette subfamily B member 1)
- ABCD2 (ATP binding cassette subfamily D member 2)
- ACACA (acetyl-CoA carboxylase alpha)
- ACTR2 (actin related protein 2)
- ALG1L1P (ALG1 like 1, pseudogene)
- ARF4 (ARF GTPase 4)
- ARHGDIG (Rho GDP dissociation inhibitor gamma)
- ARPC4 (actin related protein 2/3 complex subunit 4)
- ASH2L (ASH2 like, histone lysine methyltransferase complex subunit)
- ASNS (asparagine synthetase (glutamine-hydrolyzing))
- ATF4 (activating transcription factor 4)
- ATP6V1B2 (ATPase H+ transporting V1 subunit B2)
- BRSK1 (BR serine/threonine kinase 1)
- C1QBP (complement C1q binding protein)
- CDC42 (cell division cycle 42)
- CDK9 (cyclin dependent kinase 9)
- CLNS1A (chloride nucleotide-sensitive channel 1A)
- CLXN (calaxin)
- CTPS2 (CTP synthase 2)
- CXCR6 (C-X-C motif chemokine receptor 6)
- CYP11A1 (cytochrome P450 family 11 subfamily A member 1)
- EGLN1 (egl-9 family hypoxia inducible factor 1)
- EIF2B3 (eukaryotic translation initiation factor 2B subunit gamma)
- EIF2S2 (eukaryotic translation initiation factor 2 subunit beta)
- EIF3J (eukaryotic translation initiation factor 3 subunit J)
- EIF4E (eukaryotic translation initiation factor 4E)
- ESX1 (ESX homeobox 1)
- FAU (FAU ubiquitin like and ribosomal protein S30 fusion)
- FGD1 (FYVE, RhoGEF and PH domain containing 1)
- GGH (gamma-glutamyl hydrolase)
- GOPC (golgi associated PDZ and coiled-coil motif containing)
- GPR143 (G protein-coupled receptor 143)
- GPS1 (G protein pathway suppressor 1)
- HAUS1 (HAUS augmin like complex subunit 1)
- HTR1E (5-hydroxytryptamine receptor 1E)
- IARS2 (isoleucyl-tRNA synthetase 2, mitochondrial)
- IGF2BP1 (insulin like growth factor 2 mRNA binding protein 1)
- IL1RAP (interleukin 1 receptor accessory protein)
- KAT8 (lysine acetyltransferase 8)
- KIF13B (kinesin family member 13B)
- KLHL9 (kelch like family member 9)
- KRR1 (KRR1 small subunit processome component)
- LOC442028 (uncharacterized LOC442028)
- MED14 (mediator complex subunit 14)
- MS4A4A (membrane spanning 4-domains A4A)
- NAA15 (N-alpha-acetyltransferase 15, NatA auxiliary subunit)
- NCOA4 (nuclear receptor coactivator 4)
- NRAS (NRAS proto-oncogene, GTPase)
- NUP205 (nucleoporin 205)
- NUP58 (nucleoporin 58)
- OLFM1 (olfactomedin 1)
- OR2G3 (olfactory receptor family 2 subfamily G member 3)
- OR51T1 (olfactory receptor family 51 subfamily T member 1)
- PAFAH1B1 (platelet activating factor acetylhydrolase 1b regulatory subunit 1)
- PAK1IP1 (PAK1 interacting protein 1)
- PCDHGB3 (protocadherin gamma subfamily B, 3)
- PMS2 (PMS1 homolog 2, mismatch repair system component)
- POLL (DNA polymerase lambda)
- POP5 (POP5 ribonuclease P/MRP subunit)
- POU5F1 (POU class 5 homeobox 1)
- POU5F1B (POU class 5 homeobox 1B)
- PRP4K (pre-mRNA processing factor kinase PRP4K)
- PSMA7 (proteasome 20S subunit alpha 7)
- PSMC5 (proteasome 26S subunit, ATPase 5)
- PSMD8 (proteasome 26S subunit, non-ATPase 8)
- PTBP3 (polypyrimidine tract binding protein 3)
- RAB31 (RAB31, member RAS oncogene family)
- RAB5B (RAB5B, member RAS oncogene family)
- RAD17 (RAD17 checkpoint clamp loader component)
- RBBP4 (RB binding protein 4, chromatin remodeling factor)
- RHD (Rh blood group D antigen)
- RIOK1 (RIO kinase 1)
- RPP38 (ribonuclease P/MRP subunit p38)
- SBNO1 (strawberry notch homolog 1)
- SCN11A (sodium voltage-gated channel alpha subunit 11)
- SEM1 (SEM1 26S proteasome subunit)
- SLC25A12 (solute carrier family 25 member 12)
- SMC1A (structural maintenance of chromosomes 1A)
- SNRPF (small nuclear ribonucleoprotein polypeptide F)
- SPOCK3 (SPARC (osteonectin), cwcv and kazal like domains proteoglycan 3)
- SRRT (serrate, RNA effector molecule)
- STX17 (syntaxin 17)
- SULT1C4 (sulfotransferase family 1C member 4)
- TEAD1 (TEA domain transcription factor 1)
- TMX3 (thioredoxin related transmembrane protein 3)
- TOM1 (target of myb1 membrane trafficking protein)
- TRHR (thyrotropin releasing hormone receptor)
- TSC1 (TSC complex subunit 1)
- TULP3 (TUB like protein 3)
- UBA1 (ubiquitin like modifier activating enzyme 1)
- UMODL1 (uromodulin like 1)
- UTP4 (UTP4 small subunit processome component)
- WWTR1 (WW domain containing transcription regulator 1)
- ZFP64 (ZFP64 zinc finger protein)
